Organism: Danio rerio
Source: Alliance of Genome Resources disease annotations
Evidence codes: IEA electronic annotation

Associated genes (1):
- cox15 (cytochrome c oxidase assembly factor COX15): implicated via orthology, IEA based on COX15 (Hsa)

Disease: mitochondrial complex IV deficiency nuclear type 6
A COX deficiency, infantile mitochondrial myopathy that has material basis in compound heterozygous mutation in the COX15 gene on chromosome 10q24.
Identifier: DOID:0080358
Synonyms: CEMCOX2; COX15-RELATED CONDITION; fatal infantile cardioencephalomyopathy due to cytochrome c oxidase deficiency 2; MC4DN6
Parent terms: is a COX deficiency, infantile mitochondrial myopathy; is a autosomal recessive disease
